# Naegeli-Franceschetti-Jadassohn syndrome

Organism: Homo sapiens
Source: Rat Genome Database disease ontology annotations
Evidence codes: EXP inferred from experiment; IAGP association of genotype and phenotype

A ectodermal dysplasia characterized by reticulate hyperpigmentation that made fade with age, palmoplantar keratoderma, absence of dermatoglyphics, abnormal sweat function and dental anomalies that has material basis in heterozygous mutation in the KRT14 gene on chromosome 17q21.2.

Genes annotated directly (1):
- KRT14 (keratin 14): EXP from CTD PMID:16960809; IAGP from ClinVar; IAGP from OMIM; 1 more

Identifier: DOID:0111528
Synonyms: Naegeli syndrome; NFJS; NFJ syndrome
Parent terms: is a autosomal dominant disease; is a hypohidrosis; is a ectodermal dysplasia; is a palmoplantar keratosis
